Organism: Danio rerio
Source: FishEnrichr library Phenotype GeneRIF Predicted zscore
Set type: genes predicted for the term from their co-expression with genes already linked to it

Genes (64):
ackr3b ajuba alcamb arf1 bmp10 bmp2b bms1 cdkn1ca cdo1 cdx4 cemip2 cnn2 dld dpy30 dvl2 efnb2b ehd1b elavl1a ephb4b fbl fgf3 flt1 foxa2 foxc1a fzd7a
gar1 gas6 gata2a gata5 gata6 gpc4 heg1 hspb1 igf2b kdr krt8 lamb1a lfng meox1 metap2b nog1 notch1b nrarpa pes1 plod1a rhoua ror2 rpl22 rpl36 rps19
sae1 sele selenoh sfrp1a smo sox32 tgfb3 tmem88a trpv4 wls wnt2 wnt5b yap1 ybx1

Gene list: embryonic digestive tract morphogenesis
